Organism: Homo sapiens
Source: DisGeNET, all sources
Class: Disease or Syndrome

Score 0.3 or more (3):
CYP2E1, PPARA, SOD1

Score below 0.1, mostly text-mined (27):
- TNF (tumor necrosis factor)
- PARP1 (poly(ADP-ribose) polymerase 1)
- ADRA2A (adrenoceptor alpha 2A)
- CAV1 (caveolin 1)
- ENTPD1 (ectonucleoside triphosphate diphosphohydrolase 1)
- MTOR (mechanistic target of rapamycin kinase)
- GSTP1 (glutathione S-transferase pi 1)
- HMGB1 (high mobility group box 1)
- IL1B (interleukin 1 beta)
- IL4 (interleukin 4)
- MAT1A (methionine adenosyltransferase 1A)
- P2RX7 (purinergic receptor P2X 7)
- P2RY2 (purinergic receptor P2Y2)
- REG3A (regenerating family member 3 alpha)
- PPARD (peroxisome proliferator activated receptor delta)
- STK11 (serine/threonine kinase 11)
- TGFB1 (transforming growth factor beta 1)
- TGM2 (transglutaminase 2)
- TP53 (tumor protein p53)
- ADIPOQ (adiponectin, C1Q and collagen domain containing)
- SLU7 (spliceosome associated SLU7)
- IL37 (interleukin 37)
- CISD1 (CDGSH iron sulfur domain 1)
- CIDEC (cell death inducing DFFA like effector c)
- GSDMD (gasdermin D)
- NLRP3 (NLR family pyrin domain containing 3)
- OCLN (occludin)

Disease: Alcoholic Steatohepatitis
UMLS: C2718067
